Pathway: G1/S transition pathway
Species: Homo sapiens
Database: Rat Genome Database Pathway Ontology annotations
Description: The series of events underlying the transition from G1 into S phase and under the control of Cyclin E/A - Cdk2 and cyclin D-Cdk4/Cdk6 complexes and their regulators. Genetic alterations of this important transition point are frequent in human cancers.
Identifier: PW:0000088
Parent terms: part of cell cycle pathway, mitotic
Child terms with annotated genes: altered G1/S transition pathway (1)
Evidence codes: IEA electronic annotation; TAS traceable author statement

Genes annotated directly (22):
- CCNA1 (cyclin A1): TAS PMID:10919634; TAS PMID:16236519
- CCNA2 (cyclin A2): TAS PMID:10919634; TAS PMID:16236519
- CCNB1 (cyclin B1): IEA
- CCND1 (cyclin D1): TAS PMID:10919634
- CCND2 (cyclin D2): TAS PMID:10919634
- CCND3 (cyclin D3): TAS PMID:10919634
- CCNE1 (cyclin E1): TAS PMID:10919634; TAS PMID:16236519; IEA
- CCNE2 (cyclin E2): TAS PMID:10919634; TAS PMID:16236519
- CDK1 (cyclin dependent kinase 1): IEA
- CDK2 (cyclin dependent kinase 2): TAS PMID:10919634; TAS PMID:16236519
- CDK4 (cyclin dependent kinase 4): TAS PMID:10919634; TAS PMID:16236519
- CDK6 (cyclin dependent kinase 6): TAS PMID:10919634; TAS PMID:16236519
- CDKN1A (cyclin dependent kinase inhibitor 1A): TAS PMID:10919634
- CDKN1B (cyclin dependent kinase inhibitor 1B): TAS PMID:10919634
- CDKN1C (cyclin dependent kinase inhibitor 1C): TAS PMID:10919634
- CDKN2A (cyclin dependent kinase inhibitor 2A): TAS PMID:10919634
- CDKN2B (cyclin dependent kinase inhibitor 2B): TAS PMID:10919634
- CDKN2C (cyclin dependent kinase inhibitor 2C): TAS PMID:10919634
- CDKN2D (cyclin dependent kinase inhibitor 2D): TAS PMID:10919634
- RB1 (RB transcriptional corepressor 1): TAS PMID:16236519
- RBL1 (RB transcriptional corepressor like 1): TAS PMID:16236519
- RBL2 (RB transcriptional corepressor like 2): TAS PMID:16236519
